# detection of cold stimulus involved in thermoception

Organism: Xenopus laevis
Source: Gene Ontology annotations
Aspect: biological process
Evidence codes: ISS sequence or structural similarity

The series of events in which a cold stimulus is received and converted into a molecular signal as part of thermoception.

Genes annotated directly (1):
- grik2.S (glutamate receptor, ionotropic, kainate 2 S homeolog): acts upstream of or within, ISS

Identifier: GO:0120169
Synonyms: sensory detection of cold stimulus during thermoception; sensory transduction of cold stimulus during thermoception; thermoception, sensory detection of cold stimulus; thermoception, sensory transduction of cold stimulus
Parent terms: is a detection of temperature stimulus involved in thermoception; part of sensory perception of cold stimulus
